Organism: Homo sapiens
Source: Harmonizome dataset DisGeNET Gene-Disease Associations
Set type: disease
Association: gene-disease associations curated from genetic association studies
Measurement: genetic association by data aggregation from genome-wide association and other genetic association studies

Genes (8):
- GSK3B (glycogen synthase kinase 3 beta)
- TLR2 (toll like receptor 2)
- TNF (tumor necrosis factor)
- TGFB1 (transforming growth factor beta 1)
- DECR1 (2,4-dienoyl-CoA reductase 1)
- CXCL8 (C-X-C motif chemokine ligand 8)
- PLAT (plasminogen activator, tissue type)
- PLG (plasminogen)

Gene set: Group A Streptococcal Infections
Link: https://www.disgenet.org/browser/0/1/0/C0554628
